# single organismal cell-cell adhesion

Organism: Homo sapiens
Source: Harmonizome dataset GO Biological Process Annotations 2015
Set type: biological process

The attachment of one cell to another cell via adhesion molecules, where both cells are part of the same organism. (Gene Ontology, GO_0016337)

Genes (418):
LEP, CTNNA2, BLK, FOXP1, SLIT2, CCL5, SRPX2, ADGRV1, IFNE, CD3G, PVR, VNN1, LAMB1, ITGB1, FGA, F2RL1, CD3E, CDSN, ZAP70, CLIC1, LCK, PRLR, DLG1, CDH2, FERMT3,
RSAD2, SCRIB, ICAM4, NCSTN, NTN1, FUT7, TNIP1, IFNAR1, NLRC3, GLI3, CRISP2, FOXF1, NRXN1, EOMES, CTNND2, PTPN6, CD1D, VMP1, SP3, IFNA14, CYFIP2, GLDN, HSPB1, TNFSF4, PLPP3,
FIBP, ICAM2, PKP3, FGB, DPP4, ATP7A, CD209, BCL11A, WNT7B, NT5E, CDH7, PARVA, PPP3CA, CXADR, ADAM8, SOX4, GIMAP1, CD8A, PIK3CG, VEZT, NLGN3, FGG, CHST4, ITGA8, TCF3,
PSEN2, ITGA6, NRXN3, IFNK, PTPRC, PKNOX1, CAMSAP3, CD93, IFNB1, CD151, ZBTB32, MADCAM1, NRCAM, FZD8, JAM2, TTYH1, NLGN4X, ZFP36L1, CSTA, S100A9, CDH1, LIMS2, IFNA21, GCNT1, IFNA4,
STX11, UMOD, RET, ITGAD, PAX1, NLGN4Y, TNR, XRCC4, FYN, CNTN4, CD86, ITGB3, ZBTB1, CDH24, GFUS, TNFSF14, RAG1, CD2, BTN3A1, PTPN22, TNF, NEDD4, SEMA4D, COL19A1, ADA,
GATA1, TCF7, RPS6, ITGB2, JAM3, PDPN, DSG1, HSPD1, NEGR1, ICAM3, CDC42, SATB1, HSH2D, MAFB, ITGA2B, ZFP36L2, TYRO3, PATZ1, NTM, PPP3CB, IFNG, DSG2, PKP1, NLGN1, TLN1,
FOXP3, STK10, NLGN2, DSC2, PERP, WAS, P2RX7, IL23A, KIF13B, RAP2B, NKAP, GAS6, DSP, TNXB, TXK, NECTIN1, TGFB1, KIRREL1, STXBP3, FER, CD28, DNAJA3, IGSF5, RAB27A, EGR1,
IFNA6, ITGAV, ABL1, ANXA1, MEGF11, AZI2, RNASE10, SLA2, STOML2, CTNND1, CCND3, B2M, CADM1, CERCAM, FADD, DOCK8, CD24, NECTIN3, JAML, RC3H1, SELE, CLEC7A, IFNA8, PTGER4, TSPAN32,
HBB, RELB, ABL2, CXCR4, NRXN2, BRAF, CEACAM5, SEMA4A, WNT3A, NCAM2, IFNA17, COL14A1, CDK6, PKP4, S100A8, IFNA5, CRIP3, PRKDC, SOX9, LRP6, RC3H2, ITGAL, CTNNB1, CTPS1, ROCK1,
TBX21, PLEK, ILK, FZD5, ESAM, CTNNA3, RPL22, RAG2, FBLIM1, FLNA, GNAS, BCL2, COL8A2, TNFSF8, MSN, DOCK2, TP53, IFNW1, CXCL12, MYL12A, MMP24, HLA-E, PKD1L1, PKHD1, RAC2,
NPHP1, TEK, SELP, SRF, LCP1, CDK5R1, LILRB1, IL7R, CLEC4M, ICOS, GATA3, BLOC1S4, CYP1B1, CASP8, PSEN1, POPDC1, LSAMP, TREML2, GOLPH3, CDH9, CD34, IRF1, ADAM17, CD40LG, MALT1,
ITGB5, SLC7A11, DLG5, VCAM1, IFNA10, FKBP1B, ACTB, MYH9, KIFC3, ITK, BAX, NHEJ1, BMP7, CBLL1, ZAN, L1CAM, ITGA5, NPHP4, CRNN, ITGA4, IFNA16, PSMB10, IL15, RIC8A, PKD1,
KIRREL2, IFNA7, IL2, CCN1, ANXA9, SRC, LIG4, STAT5B, SMAD3, SYK, CTNNA1, NKX2-3, IHH, BCL11B, CSRP1, ROPN1B, ACTG1, WNT1, FZD7, IL4, STXBP1, ITGAM, LEF1, APC, EGFR,
STAT5A, NCOR1, RORC, SHH, CDH10, DSG4, ASTN1, JMJD6, RAPGEF1, COL13A1, ICAM5, OPCML, IKZF1, ICAM1, IL18R1, NINJ2, MPZL2, PODXL2, FKBP1A, WNT4, BATF, CBLB, SELPLG, RIPK2, CD80,
IL12B, CD7, NFASC, P2RY12, BCL3, NCK1, IGLON5, CD3D, JAG2, JUP, CD8B, PDGFRA, CRTAM, SHC1, MICA, INS, PTPRU, THBS4, ERF, ADAM9, MICB, CD1C, OLR1, TNFRSF4, ITGB7,
VCL, PREX1, CHD7, IL1B, CD58, RUNX2, DDOST, IRF4, PLEKHA7, VAV1, MEGF10, PIK3CD, NCK2, KIT, NPNT, CDH3, EZR, TNFSF18, PIK3CB, MYL9, PIP5K1C, LIMS1, RIPK3, ELF4, FNDC3A,
CD276, ARVCF, RORA, CD4, PKP2, LAT, BLM, PTPN2, THY1, CD44, RHOH, SLC11A1, FAT1, ITGA7, ITGAX, METAP1, SIGLEC1, CLEC4F

Link: http://amigo.geneontology.org/amigo/term/GO:0016337
